Relations of Homo sapiens MIR589 in curated interaction databases, through Pathway Commons

MIR589 interacts with TRIM25 (BioGRID) [PMID 29117863].